Gene set: 15711547-Table1
Species: Homo sapiens
Database: Harmonizome dataset GeneSigDB Published Gene Signatures
Study: PMID:15711547
Link: http://genesigdb.org/genesigdb/signaturedetail.jsp?signatureId=15711547-Table1
Set type: PubMedID
Association: gene-PubMedID associations by PubMedID of publication reporting gene signature
Measurement: association by data aggregation

Genes (22):
- CCR2 (C-C motif chemokine receptor 2)
- CNIH1 (cornichon family member 1)
- CREG1 (cellular repressor of E1A stimulated genes 1)
- CST3 (cystatin C)
- CTSC (cathepsin C)
- CTSE (cathepsin E)
- DCTN6 (dynactin subunit 6)
- F11R (F11 receptor)
- F2R (coagulation factor II thrombin receptor)
- FGF3 (fibroblast growth factor 3)
- FLI1 (Fli-1 proto-oncogene, ETS transcription factor)
- FLOT1 (flotillin 1)
- GCSAM (germinal center associated signaling and motility)
- GFER (growth factor, augmenter of liver regeneration)
- HARS1 (histidyl-tRNA synthetase 1)
- IL3RA (interleukin 3 receptor subunit alpha)
- PTPRVP (protein tyrosine phosphatase receptor type V, pseudogene)
- RUNX1 (RUNX family transcription factor 1)
- SCOC (short coiled-coil protein)
- SRP9 (signal recognition particle 9)
- UBAP2L (ubiquitin associated protein 2 like)
- USP38 (ubiquitin specific peptidase 38)
